# euchromatin (GO:0000791)

Organism: Homo sapiens
Source: miEAA, GO Annotations indirect mature

microRNAs (886):
hsa-miR-2116-3p, hsa-miR-3144-5p, hsa-miR-4483, hsa-miR-4520-3p, hsa-miR-587, hsa-miR-558, hsa-miR-3925-3p, hsa-miR-6883-5p, hsa-let-7f-5p, hsa-miR-146a-5p, hsa-miR-449a, hsa-miR-146b-5p, hsa-miR-3924, hsa-miR-30a-5p, hsa-miR-5589-5p, hsa-miR-7106-5p, hsa-miR-3664-5p, hsa-miR-1234-3p, hsa-miR-935, hsa-miR-1224-5p, hsa-miR-1183, hsa-miR-875-5p, hsa-miR-18b-5p, hsa-miR-329-3p, hsa-miR-323b-5p,
hsa-let-7f-2-3p, hsa-miR-135b-3p, hsa-miR-6893-5p, hsa-miR-150-3p, hsa-miR-665, hsa-miR-4455, hsa-miR-6841-3p, hsa-miR-3163, hsa-miR-320a-3p, hsa-miR-548a-5p, hsa-miR-552-5p, hsa-miR-3140-5p, hsa-miR-20a-5p, hsa-miR-4643, hsa-miR-216b-3p, hsa-miR-650, hsa-miR-5007-5p, hsa-miR-4720-3p, hsa-miR-1825, hsa-miR-6779-5p, hsa-miR-1179, hsa-miR-450a-1-3p, hsa-miR-5695, hsa-miR-29a-3p, hsa-miR-203a-3p,
hsa-miR-670-5p, hsa-miR-6507-5p, hsa-miR-586, hsa-miR-6780a-5p, hsa-miR-1236-5p, hsa-miR-548am-3p, hsa-miR-1258, hsa-miR-6801-5p, hsa-miR-759, hsa-miR-1226-3p, hsa-miR-363-3p, hsa-miR-4290, hsa-miR-548ap-5p, hsa-miR-217-5p, hsa-miR-543, hsa-miR-145-5p, hsa-miR-7152-5p, hsa-miR-3074-3p, hsa-miR-5681a, hsa-miR-29b-3p, hsa-miR-548ah-5p, hsa-miR-6782-5p, hsa-miR-3689a-3p, hsa-miR-7974, hsa-miR-6739-5p,
hsa-miR-6508-3p, hsa-miR-3609, hsa-miR-378g, hsa-miR-1303, hsa-miR-891a-3p, hsa-miR-3065-5p, hsa-miR-144-3p, hsa-miR-18a-5p, hsa-miR-26a-5p, hsa-miR-22-3p, hsa-miR-877-3p, hsa-miR-4797-3p, hsa-miR-1298-5p, hsa-miR-374b-5p, hsa-miR-4691-5p, hsa-miR-6734-5p, hsa-miR-378a-5p, hsa-miR-6807-5p, hsa-miR-449b-5p, hsa-miR-6789-5p, hsa-miR-323a-3p, hsa-miR-1910-5p, hsa-miR-4310, hsa-miR-642b-3p, hsa-miR-1285-3p,
hsa-miR-5692a, hsa-miR-524-5p, hsa-miR-92a-3p, hsa-miR-2114-3p, hsa-miR-454-3p, hsa-miR-769-5p, hsa-miR-3688-5p, hsa-miR-330-3p, hsa-miR-335-5p, hsa-miR-4659b-5p, hsa-miR-5003-3p, hsa-miR-3606-3p, hsa-miR-548bb-5p, hsa-miR-7849-3p, hsa-miR-4723-5p, hsa-miR-6877-5p, hsa-miR-466, hsa-miR-2467-3p, hsa-miR-7977, hsa-miR-30b-5p, hsa-miR-3192-5p, hsa-miR-5693, hsa-miR-6878-5p, hsa-miR-4430, hsa-miR-4735-5p,
hsa-miR-4722-5p, hsa-miR-4474-3p, hsa-miR-548ae-5p, hsa-miR-760, hsa-miR-548y, hsa-miR-3938, hsa-miR-5047, hsa-miR-6751-3p, hsa-miR-4252, hsa-miR-580-3p, hsa-miR-513b-3p, hsa-miR-526b-5p, hsa-miR-193b-3p, hsa-miR-711, hsa-miR-548t-5p, hsa-miR-5697, hsa-miR-21-5p, hsa-miR-5701, hsa-miR-6828-5p, hsa-miR-624-3p, hsa-miR-5010-3p, hsa-miR-3157-3p, hsa-miR-5193, hsa-miR-6727-3p, hsa-miR-27a-3p,
hsa-miR-4426, hsa-miR-18a-3p, hsa-miR-936, hsa-let-7f-1-3p, hsa-miR-4328, hsa-miR-149-5p, hsa-miR-328-5p, hsa-miR-381-3p, hsa-miR-6771-3p, hsa-miR-4472, hsa-miR-515-5p, hsa-miR-4760-5p, hsa-miR-4255, hsa-miR-200c-3p, hsa-miR-607, hsa-miR-6133, hsa-miR-16-5p, hsa-miR-137-3p, hsa-miR-1226-5p, hsa-miR-484, hsa-miR-548v, hsa-miR-519d-3p, hsa-miR-372-3p, hsa-miR-605-3p, hsa-miR-6741-3p,
hsa-miR-6731-5p, hsa-let-7c-3p, hsa-miR-127-5p, hsa-miR-455-5p, hsa-miR-1249-5p, hsa-miR-4669, hsa-miR-6759-5p, hsa-miR-138-5p, hsa-miR-525-5p, hsa-miR-5089-5p, hsa-miR-518f-5p, hsa-miR-526a-5p, hsa-miR-4722-3p, hsa-miR-1207-3p, hsa-miR-3191-3p, hsa-miR-1265, hsa-miR-613, hsa-miR-142-3p, hsa-miR-216a-3p, hsa-miR-2355-5p, hsa-miR-545-5p, hsa-miR-6766-5p, hsa-miR-1304-3p, hsa-miR-363-5p, hsa-miR-302d-3p,
hsa-miR-29c-5p, hsa-miR-6888-5p, hsa-miR-5093, hsa-miR-106a-5p, hsa-miR-4662b, hsa-miR-548aw, hsa-miR-548as-5p, hsa-miR-3928-3p, hsa-miR-5589-3p, hsa-miR-3180-5p, hsa-miR-208b-5p, hsa-miR-3944-5p, hsa-miR-646, hsa-miR-6129, hsa-miR-6506-5p, hsa-miR-5582-5p, hsa-miR-143-3p, hsa-miR-31-5p, hsa-miR-362-3p, hsa-miR-6799-5p, hsa-miR-6803-5p, hsa-miR-6742-5p, hsa-miR-24-3p, hsa-miR-548j-3p, hsa-miR-8062,
hsa-miR-4436b-5p, hsa-miR-2392, hsa-miR-4528, hsa-miR-34c-5p, hsa-miR-548aq-5p, hsa-miR-623, hsa-miR-520a-5p, hsa-miR-5194, hsa-miR-519c-5p, hsa-miR-4475, hsa-miR-130b-3p, hsa-miR-92b-3p, hsa-miR-4668-5p, hsa-miR-6083, hsa-miR-200b-3p, hsa-miR-4441, hsa-miR-3121-5p, hsa-miR-940, hsa-miR-6816-3p, hsa-miR-33a-5p, hsa-miR-222-5p, hsa-miR-8063, hsa-miR-3152-3p, hsa-miR-199b-5p, hsa-miR-2110,
hsa-miR-3176, hsa-miR-548x-5p, hsa-miR-548az-5p, hsa-miR-3144-3p, hsa-miR-1252-5p, hsa-miR-4295, hsa-miR-4263, hsa-miR-4278, hsa-miR-548aj-5p, hsa-miR-4480, hsa-miR-3668, hsa-miR-532-3p, hsa-miR-6839-3p, hsa-miR-5189-5p, hsa-miR-6832-3p, hsa-miR-6870-5p, hsa-miR-23b-3p, hsa-miR-10b-5p, hsa-miR-3128, hsa-miR-652-3p, hsa-miR-4709-3p, hsa-miR-4651, hsa-miR-548x-3p, hsa-miR-155-3p, hsa-miR-6733-5p,
hsa-miR-122b-5p, hsa-miR-874-3p, hsa-miR-202-3p, hsa-miR-32-5p, hsa-miR-361-3p, hsa-miR-1293, hsa-miR-3196, hsa-miR-3942-5p, hsa-miR-139-3p, hsa-miR-1199-5p, hsa-miR-6819-5p, hsa-miR-4437, hsa-miR-6823-3p, hsa-miR-509-5p, hsa-miR-758-5p, hsa-miR-4786-5p, hsa-miR-6824-5p, hsa-miR-548c-5p, hsa-miR-30c-1-3p, hsa-miR-1229-3p, hsa-miR-8084, hsa-miR-3190-5p, hsa-miR-548f-5p, hsa-miR-367-3p, hsa-let-7b-5p,
hsa-miR-508-5p, hsa-miR-654-3p, hsa-miR-4804-3p, hsa-miR-186-3p, hsa-miR-1224-3p, hsa-miR-423-5p, hsa-miR-769-3p, hsa-miR-4324, hsa-miR-3617-5p, hsa-miR-6785-5p, hsa-miR-133b, hsa-miR-526b-3p, hsa-miR-30b-3p, hsa-miR-140-3p, hsa-miR-3202, hsa-miR-26b-5p, hsa-miR-611, hsa-miR-6504-3p, hsa-miR-520b-3p, hsa-miR-6512-3p, hsa-miR-629-5p, hsa-miR-122-5p, hsa-miR-369-5p, hsa-miR-99b-5p, hsa-miR-6887-3p,
hsa-miR-605-5p, hsa-miR-374c-5p, hsa-miR-670-3p, hsa-miR-6887-5p, hsa-miR-6762-5p, hsa-miR-197-3p, hsa-miR-92a-2-5p, hsa-miR-6793-5p, hsa-miR-548aq-3p, hsa-miR-519b-3p, hsa-miR-523-5p, hsa-miR-890, hsa-miR-3127-3p, hsa-miR-205-5p, hsa-miR-182-5p, hsa-miR-520d-3p, hsa-miR-1295b-3p, hsa-miR-4329, hsa-miR-200a-5p, hsa-miR-6797-5p, hsa-miR-3691-3p, hsa-miR-548j-5p, hsa-miR-4793-3p, hsa-miR-548d-3p, hsa-miR-4708-3p,
hsa-miR-548d-5p, hsa-miR-150-5p, hsa-miR-6124, hsa-miR-6769b-5p, hsa-miR-193b-5p, hsa-miR-5590-5p, hsa-miR-4530, hsa-miR-27a-5p, hsa-miR-146a-3p, hsa-miR-1185-1-3p, hsa-miR-296-5p, hsa-miR-608, hsa-miR-132-3p, hsa-miR-148b-3p, hsa-miR-3689b-3p, hsa-miR-766-3p, hsa-miR-4422, hsa-miR-885-5p, hsa-miR-519d-5p, hsa-miR-1233-3p, hsa-miR-4638-5p, hsa-miR-2467-5p, hsa-miR-664b-3p, hsa-miR-4257, hsa-miR-4647,
hsa-miR-93-5p, hsa-miR-208a-5p, hsa-miR-6752-5p, hsa-miR-512-5p, hsa-miR-5190, hsa-miR-520g-5p, hsa-miR-1-3p, hsa-miR-4749-3p, hsa-miR-373-3p, hsa-miR-335-3p, hsa-miR-3689c, hsa-miR-1276, hsa-miR-6826-3p, hsa-miR-5011-5p, hsa-miR-548z, hsa-miR-544a, hsa-miR-3129-5p, hsa-miR-548am-5p, hsa-miR-3689d, hsa-miR-7107-5p, hsa-miR-626, hsa-miR-6855-5p, hsa-miR-922, hsa-miR-6737-3p, hsa-miR-527,
hsa-miR-410-5p, hsa-miR-548ad-5p, hsa-miR-6884-5p, hsa-miR-6812-5p, hsa-miR-4649-3p, hsa-miR-520h, hsa-miR-30e-5p, hsa-miR-6814-5p, hsa-miR-4652-5p, hsa-miR-155-5p, hsa-miR-6792-3p, hsa-miR-4728-5p, hsa-miR-6499-3p, hsa-miR-4739, hsa-miR-25-3p, hsa-miR-3915, hsa-miR-4672, hsa-miR-548ay-5p, hsa-miR-5196-5p, hsa-miR-221-3p, hsa-miR-125a-5p, hsa-miR-2681-5p, hsa-miR-6754-5p, hsa-miR-1273h-5p, hsa-miR-545-3p,
hsa-miR-6745, hsa-miR-548c-3p, hsa-miR-34a-3p, hsa-miR-98-3p, hsa-miR-6130, hsa-miR-6515-5p, hsa-miR-302e, hsa-miR-6752-3p, hsa-miR-7855-5p, hsa-miR-6768-5p, hsa-miR-34a-5p, hsa-miR-1253, hsa-miR-1248, hsa-miR-3654, hsa-miR-101-5p, hsa-miR-6892-5p, hsa-miR-6073, hsa-miR-2113, hsa-miR-4756-5p, hsa-miR-3681-3p, hsa-miR-378a-3p, hsa-miR-6872-3p, hsa-miR-421, hsa-miR-548au-5p, hsa-miR-149-3p,
hsa-miR-548h-5p, hsa-miR-31-3p, hsa-miR-1914-3p, hsa-miR-4264, hsa-miR-4308, hsa-miR-4433a-3p, hsa-miR-8065, hsa-miR-181a-5p, hsa-miR-300, hsa-miR-6134, hsa-miR-567, hsa-miR-4725-3p, hsa-miR-186-5p, hsa-miR-7703, hsa-miR-330-5p, hsa-miR-4768-3p, hsa-miR-34b-5p, hsa-miR-3690, hsa-miR-1185-2-3p, hsa-miR-302c-3p, hsa-miR-7108-5p, hsa-miR-4747-5p, hsa-miR-4438, hsa-let-7a-3p, hsa-miR-4262,
hsa-miR-3179, hsa-miR-627-3p, hsa-miR-4777-5p, hsa-miR-5008-3p, hsa-miR-98-5p, hsa-miR-4766-5p, hsa-miR-301a-3p, hsa-miR-8061, hsa-miR-603, hsa-miR-578, hsa-miR-1321, hsa-miR-6070, hsa-miR-3665, hsa-miR-548ak, hsa-let-7c-5p, hsa-miR-133a-3p, hsa-miR-6771-5p, hsa-miR-4474-5p, hsa-miR-4271, hsa-miR-8064, hsa-miR-544b, hsa-miR-1247-3p, hsa-miR-5692b, hsa-miR-6808-5p, hsa-miR-4292,
hsa-miR-4742-5p, hsa-miR-619-5p, hsa-miR-4327, hsa-miR-502-5p, hsa-miR-377-3p, hsa-miR-199a-3p, hsa-miR-4760-3p, hsa-miR-6829-3p, hsa-miR-6757-3p, hsa-miR-34c-3p, hsa-miR-30d-5p, hsa-miR-744-5p, hsa-miR-4671-5p, hsa-miR-128-3p, hsa-miR-3170, hsa-miR-3187-5p, hsa-miR-3145-5p, hsa-miR-7852-3p, hsa-miR-375-3p, hsa-miR-191-5p, hsa-miR-4789-3p, hsa-miR-6747-3p, hsa-miR-19b-3p, hsa-miR-496, hsa-miR-4795-3p,
hsa-miR-4773, hsa-miR-520g-3p, hsa-miR-4683, hsa-miR-548bb-3p, hsa-miR-6791-3p, hsa-miR-4755-5p, hsa-miR-1301-3p, hsa-miR-216a-5p, hsa-miR-1827, hsa-miR-1227-3p, hsa-miR-4507, hsa-miR-6758-3p, hsa-miR-506-5p, hsa-miR-101-3p, hsa-miR-6769a-5p, hsa-miR-4776-3p, hsa-miR-641, hsa-miR-676-5p, hsa-miR-519c-3p, hsa-miR-3922-3p, hsa-miR-5696, hsa-miR-5698, hsa-miR-520d-5p, hsa-miR-6851-5p, hsa-miR-181c-5p,
hsa-miR-6842-5p, hsa-miR-539-5p, hsa-miR-302f, hsa-miR-4714-5p, hsa-miR-5692c, hsa-miR-154-5p, hsa-miR-326, hsa-miR-4765, hsa-miR-6826-5p, hsa-miR-433-3p, hsa-miR-6859-3p, hsa-miR-3162-3p, hsa-miR-3941, hsa-miR-342-5p, hsa-miR-6502-3p, hsa-miR-4700-5p, hsa-miR-6734-3p, hsa-miR-370-3p, hsa-miR-130a-3p, hsa-miR-6860, hsa-miR-4494, hsa-miR-510-3p, hsa-miR-642a-3p, hsa-miR-494-5p, hsa-miR-30c-2-3p,
hsa-miR-629-3p, hsa-miR-200a-3p, hsa-miR-615-3p, hsa-miR-324-5p, hsa-miR-223-3p, hsa-miR-654-5p, hsa-miR-6788-5p, hsa-miR-195-5p, hsa-miR-3171, hsa-miR-2861, hsa-miR-377-5p, hsa-miR-4679, hsa-miR-504-3p, hsa-miR-33b-5p, hsa-miR-4276, hsa-miR-518e-5p, hsa-miR-6890-3p, hsa-miR-20b-5p, hsa-miR-7160-3p, hsa-miR-6852-5p, hsa-miR-3658, hsa-miR-3116, hsa-miR-506-3p, hsa-let-7b-3p, hsa-miR-1277-5p,
hsa-miR-660-3p, hsa-miR-206, hsa-miR-520a-3p, hsa-miR-6795-3p, hsa-miR-423-3p, hsa-miR-1246, hsa-miR-429, hsa-miR-657, hsa-miR-4659a-5p, hsa-miR-4287, hsa-miR-6720-5p, hsa-miR-548i, hsa-miR-4724-5p, hsa-miR-5196-3p, hsa-miR-559, hsa-miR-6822-3p, hsa-miR-204-5p, hsa-miR-8485, hsa-miR-548g-5p, hsa-miR-142-5p, hsa-miR-181d-5p, hsa-miR-6737-5p, hsa-miR-302a-3p, hsa-miR-3158-5p, hsa-miR-579-3p,
hsa-miR-519e-5p, hsa-miR-6885-5p, hsa-miR-3156-5p, hsa-miR-548l, hsa-miR-519a-3p, hsa-miR-1264, hsa-miR-3131, hsa-miR-6835-3p, hsa-miR-499b-5p, hsa-miR-6791-5p, hsa-miR-199a-5p, hsa-miR-576-5p, hsa-miR-301b-3p, hsa-miR-1278, hsa-miR-8089, hsa-miR-548w, hsa-miR-5586-3p, hsa-miR-1281, hsa-miR-3064-5p, hsa-miR-6883-3p, hsa-miR-222-3p, hsa-miR-4731-5p, hsa-miR-141-3p, hsa-miR-4447, hsa-miR-215-5p,
hsa-miR-548au-3p, hsa-miR-302b-3p, hsa-miR-4713-5p, hsa-miR-3188, hsa-miR-342-3p, hsa-miR-4667-5p, hsa-miR-548aj-3p, hsa-miR-4725-5p, hsa-miR-802, hsa-miR-324-3p, hsa-miR-4284, hsa-miR-4312, hsa-miR-3692-3p, hsa-miR-3184-5p, hsa-miR-4282, hsa-miR-1910-3p, hsa-miR-5004-5p, hsa-miR-7151-3p, hsa-miR-548ac, hsa-miR-590-3p, hsa-miR-7161-3p, hsa-miR-548n, hsa-miR-4270, hsa-miR-4478, hsa-miR-485-5p,
hsa-miR-3973, hsa-miR-4510, hsa-miR-5580-5p, hsa-miR-3678-3p, hsa-miR-340-5p, hsa-miR-1915-5p, hsa-miR-520c-3p, hsa-miR-6749-3p, hsa-miR-6871-5p, hsa-miR-6795-5p, hsa-miR-8085, hsa-miR-6893-3p, hsa-miR-4767, hsa-miR-633, hsa-miR-520c-5p, hsa-miR-6756-5p, hsa-miR-181b-5p, hsa-miR-1468-3p, hsa-miR-6794-5p, hsa-miR-3666, hsa-miR-6127, hsa-miR-124-3p, hsa-miR-6126, hsa-miR-6867-3p, hsa-miR-625-5p,
hsa-miR-192-3p, hsa-miR-518a-5p, hsa-miR-548o-5p, hsa-miR-129-5p, hsa-miR-548h-3p, hsa-miR-4638-3p, hsa-miR-1470, hsa-miR-3614-5p, hsa-miR-1914-5p, hsa-miR-6846-3p, hsa-miR-129-2-3p, hsa-miR-4424, hsa-miR-3667-3p, hsa-miR-519b-5p, hsa-miR-509-3-5p, hsa-miR-4485-5p, hsa-miR-744-3p, hsa-miR-6780b-5p, hsa-miR-6834-5p, hsa-miR-548as-3p, hsa-miR-6838-3p, hsa-miR-5006-3p, hsa-miR-4716-3p, hsa-miR-190a-3p, hsa-miR-4761-3p,
hsa-miR-556-3p, hsa-miR-6746-5p, hsa-miR-27b-3p, hsa-miR-3135b, hsa-miR-6868-3p, hsa-miR-8055, hsa-miR-4486, hsa-miR-211-5p, hsa-miR-7159-5p, hsa-miR-6809-5p, hsa-miR-944, hsa-miR-4793-5p, hsa-miR-520e-3p, hsa-miR-548b-5p, hsa-miR-4685-3p, hsa-miR-3148, hsa-miR-212-3p, hsa-miR-181a-2-3p, hsa-let-7a-5p, hsa-miR-520f-5p, hsa-miR-7157-5p, hsa-miR-3612, hsa-miR-6516-5p, hsa-miR-892b, hsa-miR-548ae-3p,
hsa-miR-514a-5p, hsa-miR-376a-5p, hsa-miR-548ar-5p, hsa-miR-4533, hsa-miR-6729-3p, hsa-miR-369-3p, hsa-miR-297, hsa-miR-518d-5p, hsa-miR-194-5p, hsa-miR-6738-5p, hsa-miR-1307-3p, hsa-miR-513c-3p, hsa-miR-331-3p, hsa-miR-7706, hsa-miR-199b-3p, hsa-miR-7851-3p, hsa-miR-3913-5p, hsa-miR-509-3p, hsa-miR-5582-3p, hsa-miR-214-3p, hsa-miR-7111-5p, hsa-miR-3652, hsa-miR-589-3p, hsa-miR-4698, hsa-miR-7110-5p,
hsa-miR-139-5p, hsa-miR-4783-5p, hsa-miR-6849-3p, hsa-miR-4703-5p, hsa-miR-4687-3p, hsa-miR-664a-3p, hsa-miR-7157-3p, hsa-miR-3122, hsa-miR-3153, hsa-miR-4668-3p, hsa-miR-34b-3p, hsa-miR-6793-3p, hsa-miR-126-3p, hsa-miR-196a-5p, hsa-miR-4277, hsa-miR-103a-3p, hsa-miR-938, hsa-miR-7-1-3p, hsa-miR-26b-3p, hsa-miR-655-3p, hsa-miR-192-5p, hsa-miR-3135a, hsa-miR-148a-3p, hsa-miR-548ab, hsa-miR-30c-5p,
hsa-miR-6739-3p, hsa-miR-3929, hsa-miR-15b-5p, hsa-miR-4482-3p, hsa-miR-548ah-3p, hsa-miR-4664-5p, hsa-miR-6504-5p, hsa-miR-541-3p, hsa-miR-4418, hsa-miR-5088-3p, hsa-miR-3613-5p, hsa-miR-374a-5p, hsa-miR-4428, hsa-miR-3178, hsa-miR-129-1-3p, hsa-miR-8057, hsa-miR-6756-3p, hsa-miR-3613-3p, hsa-miR-7160-5p, hsa-miR-6089, hsa-miR-2276-3p, hsa-miR-5580-3p, hsa-miR-6810-5p, hsa-miR-6086, hsa-miR-6748-5p,
hsa-miR-218-2-3p, hsa-miR-6876-3p, hsa-miR-582-5p, hsa-miR-7155-5p, hsa-miR-4487, hsa-miR-548at-5p, hsa-miR-4443, hsa-miR-512-3p, hsa-miR-519a-5p, hsa-miR-15a-5p, hsa-miR-6870-3p, hsa-miR-183-3p, hsa-miR-19a-3p, hsa-miR-4666a-3p, hsa-miR-17-5p, hsa-miR-4789-5p, hsa-miR-6513-5p, hsa-miR-7-2-3p, hsa-miR-3940-5p, hsa-miR-4779, hsa-miR-6845-5p, hsa-miR-6500-3p, hsa-miR-106b-5p, hsa-miR-4671-3p, hsa-miR-490-3p,
hsa-miR-4674, hsa-miR-584-3p, hsa-miR-10a-5p, hsa-miR-591, hsa-miR-9-5p, hsa-miR-1200, hsa-miR-6796-3p, hsa-miR-7-5p, hsa-miR-448, hsa-miR-656-3p, hsa-miR-4493, hsa-miR-581, hsa-miR-6511a-5p, hsa-miR-612, hsa-miR-29c-3p, hsa-miR-126-5p, hsa-miR-3160-3p, hsa-miR-562, hsa-miR-100-5p, hsa-miR-298, hsa-miR-410-3p, hsa-miR-4660, hsa-miR-513a-3p, hsa-miR-425-5p, hsa-miR-1197,
hsa-miR-584-5p, hsa-miR-887-5p, hsa-miR-6747-5p, hsa-miR-216b-5p, hsa-miR-548e-5p, hsa-miR-141-5p, hsa-miR-455-3p, hsa-miR-218-5p, hsa-miR-522-5p, hsa-miR-4772-3p, hsa-miR-570-3p
